Phenotype: abnormal hemoglobin content
Species: Mus musculus
Database: Mouse Genome Informatics, Mammalian Phenotype annotations of single-gene genotypes
Description: deviation from the normal total hemoglobin content in the circulating blood
Identifier: MP:0005563
Synonyms: abnormal haemoglobin content
Parent terms: is a abnormal hemoglobin
Child terms with annotated genes: decreased hemoglobin content (290); increased hemoglobin content (111); abnormal glycosylated hemoglobin level (8); abnormal hemoglobin concentration distribution width (17); abnormal cellular hemoglobin content (10)
Further genes annotated only to more specific terms: 410

Genes whose perturbation gives this phenotype (7):
- Senp1 (SUMO1/sentrin specific peptidase 1): Senp1<tm1.1Wami>/Senp1<tm1.1Wami> PMID:20457756
- Ahsp (alpha hemoglobin stabilizing protein): Ahsp<tm1.1Mjwe>/Ahsp<tm1.1Mjwe> PMID:15545996; Ahsp<tm1Mjwe>/Ahsp<tm1Mjwe> PMID:15545996
- Cyp1a1 (cytochrome P450, family 1, subfamily a, polypeptide 1): Cyp1a1<tm1.1Dwn>/Cyp1a1<tm1.1Dwn> PMID:19047483; Cyp1a1<tm4.1Dwn>/Cyp1a1<tm4.1Dwn> PMID:19047483
- Bcl11a (BCL11 transcription factor A): Bcl11a<tm1.1Pwt>/Bcl11a<tm1.1Pwt> PMID:19657335
- G6pdx (glucose-6-phosphate dehydrogenase X-linked): G6pdx<a-m1Neu>/Y PMID:14751857
- Hbb (hemoglobin beta chain complex): Hbb<d3th>/Hbb<d3th> PMID:6313205
- Gimap5 (GTPase, IMAP family member 5): Gimap5<tm1Wlr>/Gimap5<tm1Wlr> PMID:18796632
